Organism: Drosophila melanogaster
Source: Alliance of Genome Resources curated wild-type expression

Genes expressed here (2):
- ara (araucan): (embryonic stage 15, immunohistochemistry) PMID:21811416
- caup (caupolican): (embryonic stage 15, immunohistochemistry) PMID:21811416

Further genes annotated to more specific terms (9):
- ap (apterous)
- bon (bonus)
- Con (Connectin)
- drl (derailed)
- htl (heartless)
- ko (knockout)
- Kr (Kruppel)
- mtSSB (mitochondrial single stranded DNA-binding protein)
- Wnt5 (Wnt oncogene analog 5)

Structure: muscle cell of lateral transverse muscle 2
Any muscle cell (FBbt:00005074) that is part of some lateral transverse muscle 2 (FBbt:00059144).
Identifier: FBbt:00110265
Synonyms: LT2 muscle cell
Parent terms: is a lateral transverse muscle cell; part of lateral transverse muscle 2
Child terms with annotated genes: muscle cell of mesothoracic lateral transverse muscle 2 (1); muscle cell of metathoracic lateral transverse muscle 2 (1); muscle cell of A1-7 lateral transverse muscle 2 (9)
